Organism: Caenorhabditis elegans
Source: Gene Ontology annotations
Aspect: molecular function
Evidence codes: IBA biological aspect of ancestor; IPI physical interaction

Genes annotated directly (3):
- wdr-60 (WD Repeat protein): enables, IBA
- unc-83 (KASH domain-containing protein;Nuclear migration protein unc-83): enables, IPI with dlc-2 PMID:20005871
- dyci-1 (WD_REPEATS_REGION domain-containing protein): enables, IBA

GO term: dynein light chain binding
Binding to a light chain of the dynein complex.
Identifier: GO:0045503
Parent terms: is a protein binding
